GO term: ubiquitin-dependent glycoprotein ERAD pathway
Species: Nakaseomyces glabratus CBS 138
Database: Gene Ontology annotations
Description: An ERAD pathway whereby endoplasmic reticulum (ER)-resident glycoproteins are targeted for degradation. Includes differential processing of the glycoprotein sugar chains, retrotranslocation to the cytosol and degradation by the ubiquitin-proteasome pathway. A glycoprotein is a compound in which a carbohydrate component is covalently bound to a protein component.
Identifier: GO:0097466
Synonyms: ER-associated glycoprotein degradation; glycoprotein ERAD; gpERAD
Parent terms: is a glycoprotein catabolic process; is a ERAD pathway; is a response to glycoprotein
Aspect: biological process
Evidence codes: IEA electronic annotation

Genes annotated directly (1):
- CAGL0M00528g: acts upstream of or within, IEA
